Organism: Homo sapiens
Source: Enrichr library DisGeNET
Set type: genes associated with a disease
Resource: https://www.disgenet.org

Genes (10):
- ADH5 (alcohol dehydrogenase 5 (class III), chi polypeptide)
- ALDH3A1 (aldehyde dehydrogenase 3 family member A1)
- ALDH3A2 (aldehyde dehydrogenase 3 family member A2)
- CD59 (CD59 molecule (CD59 blood group))
- FAH (fumarylacetoacetate hydrolase)
- FANCA (FA complementation group A)
- HSD17B6 (hydroxysteroid 17-beta dehydrogenase 6)
- MRC1 (mannose receptor C-type 1)
- TXNRD1 (thioredoxin reductase 1)
- WDR19 (WD repeat domain 19)

Gene list: Sjogren-Larsson Syndrome
